# SLIK (SAGA-like) complex

Organism: Homo sapiens
Source: Enrichr library Jensen COMPARTMENTS
Set type: proteins located in a subcellular compartment
Resource: http://compartments.jensenlab.org/

Genes (92):
ADA2, ADAM9, AGXT, ASPSCR1, ATP13A2, ATXN7, BIRC5, BTAF1, CAV2, CCNE1, CD207, CD209, CD79A, CDH23, CECR2, CECR7, CHD1, CLIP2, CRELD1, CRP, CYP2D6, DHRS4, DMBT1, DNAAF2, DNPH1,
DPYD, DR1, EHF, EMSY, ETV3, FBXO25, FKBP6, FZD9, GHR, GSTZ1, GTF2B, H2BC21, HRAS, KAT2A, KAT2B, KCNE1, KCNE2, KCNH2, KCNQ1, KRAS, KRT6B, LIMK1, LPO, LRRK2, MAVS,
MBD1, MBL2, MGMT, MTDH, NIPA1, OCA2, OPRM1, PARK7, PDCD5, PINK1, PLPP3, PMS2, PRDM14, PRKN, PTER, REEP5, RFC2, RNPEP, SCN5A, SHOX, SLC26A4, SMN1, SMN2, SNTA1, SPICE1,
SPTA1, TADA3, TAF1, TAF5, TBL2, TBP, TBX1, TBX5, TNFRSF4, TNFRSF9, TOP2A, TP73, TRAF4, TUB, UCHL1, USH2A, YARS1
